Organism: Schizosaccharomyces pombe
Source: PomBase single-locus phenotype annotations

Genes whose perturbation gives this phenotype (3):
- clr1 (SHREC complex intermodule linker subunit Clr1): clr1delta (deletion, Chromatin immunoprecipitation experiment) PMID:22144463
- clr2 (SHREC complex subunit Clr2): clr2delta (deletion, Chromatin immunoprecipitation experiment) PMID:22144463
- clr3 (class 2 histone deacetylase Clr3): clr3delta (deletion, Chromatin immunoprecipitation experiment) PMID:22144463

Phenotype: normal histone H3-K9 dimethylation at heterochromatin island during vegetative growth
A cellular process phenotype observed in the vegetative growth phase of the life cycle in which the dimethylation of lysine at position 9 of histone H3 at heterochromatin islands is normal (i.e. indistinguishable from wild type).
Identifier: FYPO:0007529
Synonyms: normal histone H3 K9 dimethylation at heterochromatin island during vegetative growth; normal histone H3K9 dimethylation at heterochromatin island during vegetative growth; normal histone H3K9me2 at heterochromatin island during vegetative growth
Parent terms: is a normal histone H3-K9 methylation during vegetative growth
